# hereditary spastic paraplegia 26

Organism: Homo sapiens
Source: GenCC gene-disease validity submissions

Genes (1):
- B4GALNT1 (beta-1,4-N-acetyl-galactosaminyltransferase 1): moderate (autosomal recessive, Ambry Genetics); strong (autosomal recessive, Labcorp Genetics (formerly Invitae)) PMID:23746551; supportive (autosomal recessive, Orphanet) PMID:23746551; strong (autosomal recessive, PanelApp Australia) PMID:23746551 PMID:24103911

Identifier: MONDO:0012213
